# positive regulation of ER to Golgi vesicle-mediated transport

Organism: Xenopus laevis
Source: Gene Ontology annotations
Aspect: biological process
Evidence codes: ISS sequence or structural similarity

Any process that activates or increases the frequency, rate or extent of ER to Golgi vesicle-mediated transport.

Genes annotated directly (1):
- pgap1.L (post-GPI attachment to proteins 1 L homeolog): acts upstream of or within, ISS

Identifier: GO:1902953
Synonyms: positive regulation of endoplasmic reticulum to Golgi transport; positive regulation of endoplasmic reticulum to Golgi vesicle-mediated transport; positive regulation of ER to Golgi transport; positive regulation of rough endoplasmic reticulum to cis-Golgi transport; positive regulation of rough endoplasmic reticulum to cis-Golgi vesicle-mediated transport; positive regulation of rough ER to cis-Golgi transport
Parent terms: is a positive regulation of intracellular transport; is a regulation of ER to Golgi vesicle-mediated transport
Regulates: positively regulates endoplasmic reticulum to Golgi vesicle-mediated transport
